# abnormal development of blood vessel

Organism: Xenopus tropicalis
Source: Xenbase phenotype annotations

An abnormal development of the blood vessel.

Genes whose perturbation gives this phenotype (1):
- rasip1 (Ras interacting protein 1): morpholino injection PMID:19272373

Identifier: XPO:0131790
